Organism: Caenorhabditis elegans
Source: Alliance of Genome Resources disease annotations
Evidence codes: IEA electronic annotation

Associated genes (3):
- F15E6.6 (Xanthine dehydrogenase): implicated via orthology, IEA based on ry (Dme)
- gad-3 (putative aldehyde oxidase gad-3): implicated via orthology, IEA based on ry (Dme)
- xdh-1 (xanthine dehydrogenase): implicated via orthology, IEA based on ry (Dme)

Further genes annotated to more specific terms (1):
- mocs-1 (Molybdenum cofactor sulfurase)

Disease: xanthinuria
A purine-pyrimidine metabolic disorder characterized by deficiency of xanthine oxidase, resulting in excretion of large amounts of xanthine in the urine and the formation of xanthine stones.
Identifier: DOID:0060236
Synonyms: classic xanthinuria; deficiency of xanthine oxidase; hereditary xanthinuria; xanthine dehydrogenase deficiency; xanthine oxidase deficiency; XDH deficiency
Parent terms: is a autosomal recessive disease; is a purine-pyrimidine metabolic disorder
Child terms with annotated genes: xanthinuria type I (3); xanthinuria type II (1)
